# ML193 Analog

Organism: Homo sapiens
Source: Probes & Drugs

Targets (4):
- MAPT (microtubule associated protein tau): biochemical pActivity 4.5
- KMT2A (lysine methyltransferase 2A): biochemical pActivity 4.9
- MEN1 (menin 1): biochemical pActivity 4.9
- GPR55 (G protein-coupled receptor 55): biochemical pActivity 5.33
